Organism: Homo sapiens
Source: Gene Ontology annotations
Aspect: molecular function
Evidence codes: IBA biological aspect of ancestor; IEA electronic annotation; ISS sequence or structural similarity

Genes annotated directly (2):
- AARSD1 (alanyl-tRNA synthetase domain containing 1): enables, IBA; IEA
- AARS1 (alanyl-tRNA synthetase 1): enables, ISS; IEA

GO term: Ser-tRNA(Ala) deacylase activity
Catalysis of the hydrolysis of misacylated Ser-tRNA(Ala).
Identifier: GO:0002196
Parent terms: is a aminoacyl-tRNA deacylase activity
